CDX1 (caudal type homeobox 1)
Homo sapiens, ChEA3 tissue library, prostate

Content: genes co-expressed with the factor in samples of this tissue

Co-expressed genes (300):
IFITM4P, GPR79P, OR2A1, TSSK1B, INHCAP, SAA2-SAA4, GS1-259H13.13, MRPL42P4, TMEM247, DEFB109D, PFN1P3, LDC1P, AC025263.3, REG3A, GLUD1P6, ALPI, RP11-15B24.3, PPP1R2P1, PARP4P3, ENPP7P1, RP11-433C9.3, DEFB109B, CSH1, RP11-303G3.6, RP5-937E21.8,
DEFB131A, WFIKKN2, IGKJ2, RP11-192I24.1, RP11-382B18.5, AC055876.1, RP11-481L19.3, RP11-403P17.5, SPDYE18, RP11-343C2.7, RP11-586K12.13, RP11-506K19.1, RP1-172N19.1, AC073135.8, CICP6, XX-FW81066F1.2, SIGLEC22P, AC004381.8, CLDN34, SIGLEC6, RP11-605P22.1, RP11-536C10.20, CALHM6, RPL23AP51, BMS1P21,
OR6E1P, HCG27, RP11-1221G12.2, RP11-403I13.4, ARSLP1, CTD-2313N18.7, GOLGA8M, PGA5, RP11-215A19.2, AC007228.8, OR8T1P, RP11-119D9.4, HSFY2, RP11-402G3.5, ATE1OSP, RP11-123K3.4, RP11-697N18.3, CTD-2547E10.6, RP11-407P15.1, FAM238A, RP11-212P7.1, RP11-157L3.6, RP13-33H18.1, PGBD4P3, CSPG4P5,
CSH2, AC093063.2, RAB40AL, RP4-614O4.11, CTD-2285G11.1, GOLGA2P2Y, AC005779.2, RP11-23J9.6, FAM90A2P, EEF1DP2, RP13-228J13.10, RP11-236F9.2, RP13-210D15.4, RP11-392E22.5, PRSS51, GS1-600G8.4, TRGV1, BPIFB9P, RP11-77K12.5, RP11-844P9.2, ANKRD62P1, CTD-2649C14.1, AP005242.1, RBMY2BP, GPAA1P1,
RP11-145E5.5, GS1-124K5.8, RP11-508N22.9, FAM74A3, ENDOU, SMIM2, AC010642.2, MRPL35P3, AP002884.2, IDSP1, RP11-885B4.2, RP11-369J21.13, RP11-795F19.5, IL21, ABCB1, BCRP7, NUP210P3, RP11-342A23.1, ESRRAP2, RP11-727A23.8, ANKFN1, ANTXRLP1, TRGV5, AC090774.2, RP11-727A23.1,
OR2A42, ENPP7P4, RP11-100G15.10, RP4-809F18.1, CHST4, RP11-536C10.12, AC023908.1, RP11-474N8.9, UBE2Q2P6, RP11-23J9.7, RP11-182J1.14, AL365273.1, CYP4A26P, PTCHD3P1, IGKJ1, RP11-141C7.5, CADM3, ADGRG3, RP11-402G3.3, CTXN2, AC016582.2, AGAP13P, RP11-113C12.4, KLF17P2, MTTP,
DMBT1, MIPEPP3, OR5BT1P, FAM187B2P, RP11-64D22.5, XXBAC-BPG181B23.6, GIMD1, LINC00674, SPTLC1P1, OR7E101P, ENPP7P7, RP11-193F5.4, ENPP7P3, ZNF512, PYY2, ZNF705A, OR9K1P, ZCCHC18, RP13-210D15.9, C5orf67, UBE2Q2P11, RFPL1, RP11-141C7.2, RP11-73B2.6, BMS1P3,
SMURF2P1, FGF10, RP11-98L5.5, PPP1R2P4, RP11-403F21.4, CCL27, RPSAP41, TBC1D26, RP11-505K9.4, TRDC, BMS1P7, NME2P1, RP11-343C2.9, RP11-404P21.9, FAM86KP, LINC03124, C3orf85, RP11-81A22.5, ATXN3L, PTP4A1P6, RP11-166N6.3, RP11-17M15.2, RP1-37E16.12, FIGNL2, PDE4DIPP4,
GOLGA8O, WASHC2FP, CD99P1, ADGRE1, HCG22, TSSK2, CCDC33, NRN1L, RP11-1223D19.1, IMPA1P1, RP11-69H7.2, AC092835.2, PCBP2, TCP10L, CLCP1, CAPN3, TEX21P, REP15, ANKRD18CP, AC093724.2, CYP2G1P, DEFB109A, FAM86FP, KRT8P47, DASS-23B5.1,
MRPS31P4, LGALS17A, RP3-370M22.8, ZBTB45P1, ULK4P1, OR5E1P, RP11-55J15.2, RP11-741G21.1, HAND2, UGT2A3, IDI2, LILRA4, RPL13P6, PKD1L3, CICP4, OR7E12P, RP11-340E6.1, OR5AH1P, FAM91A3P, CR848007.2, ACKR5, RP4-777O23.3, AC108938.5, ULK4P2, CYP4F24P,
CTB-161M19.2, CLEC19A, CTD-2666L21.1, MOXD2P, CTD-2104P17.1, RP11-214K3.25, RP11-100G15.12, VPS11, TCAF2P1, RP11-346J10.2, RP11-266K4.1, MALRD1, RP11-551L14.8, LGALS9DP, GCSHP3, OR5BK1P, FDPSP7, UBE2Q2P16, OR52V1P, PLGLB2, HMGN2P27, DRICH1, RNF186, RPL23AP1, WEE2,
SLC6A21P, RPL23AP11, ABHD16A, GS1-114I9.3, LA16C-60G3.6, CLEC20A, PIK3R6, SULT1A2, RPL23AP53, KCNE5, RP11-401E9.3, LA16C-306E5.2, MICE, GUCY2C, KIZ, GRIFIN, RP11-529H20.3, ACOT6, RP11-330M2.4, RAB28P5, ZBTB32, RP11-756A22.7, RPS4XP16, GPR65, CSPG4P13
